# Eif4e2

Organism: Mus musculus
Source: miEAA, miRTarBase mature

microRNAs (7):
- mmu-miR-7b-5p
- mmu-miR-362-3p
- mmu-miR-466i-3p
- mmu-miR-136-5p
- mmu-miR-425-5p
- mmu-miR-741-3p
- mmu-miR-329-3p
